microRNA set: activation of blood coagulation via clotting cascade (GO:0002543)
Species: Mus musculus
Database: miEAA, GO Annotations indirect mature

microRNAs (8):
mmu-miR-541-5p, mmu-miR-590-3p, mmu-miR-539-3p, mmu-miR-223-3p, mmu-miR-381-3p, mmu-miR-149-5p, mmu-miR-190a-5p, mmu-miR-17-5p
